Disease: obstructive hydrocephalus
Species: Danio rerio
Database: Alliance of Genome Resources disease annotations
Description: A hydrocephalus characterized by cerebrospinal fluid obstruction in the ventricular system.
Identifier: DOID:14159
Synonyms: non-communicating hydrocephalus; noncommunicating hydrocephalus
Parent terms: is a hydrocephalus
Evidence codes: IEA electronic annotation

Associated genes (2):
- myo9ab (myosin IXAb): implicated via orthology, IEA based on Myo9a (Mmu)
- myo9aa (myosin IXAa): implicated via orthology, IEA based on Myo9a (Mmu)
